nuclear body (GO:0016604)
Mus musculus, miEAA, GO Annotations indirect mature

microRNAs (302):
mmu-miR-470-5p, mmu-miR-30a-5p, mmu-miR-466e-3p, mmu-miR-294-3p, mmu-miR-511-5p, mmu-miR-876-5p, mmu-miR-582-5p, mmu-miR-3065-5p, mmu-miR-297b-3p, mmu-miR-3073a-5p, mmu-miR-543-3p, mmu-miR-1a-3p, mmu-miR-1306-3p, mmu-miR-743b-5p, mmu-miR-101b-3p, mmu-miR-1955-5p, mmu-miR-20b-5p, mmu-miR-1946a, mmu-miR-3572-3p, mmu-miR-883a-3p, mmu-miR-5116, mmu-miR-466j, mmu-let-7b-5p, mmu-miR-466b-3p, mmu-miR-804,
mmu-miR-181b-5p, mmu-miR-1199-5p, mmu-miR-1843a-5p, mmu-miR-181a-5p, mmu-miR-665-3p, mmu-miR-30d-5p, mmu-miR-223-3p, mmu-miR-875-3p, mmu-miR-3097-3p, mmu-miR-1960, mmu-miR-144-3p, mmu-miR-211-5p, mmu-miR-466q, mmu-miR-320-3p, mmu-miR-3079-5p, mmu-miR-124-3p, mmu-miR-10a-5p, mmu-miR-345-5p, mmu-miR-466f, mmu-miR-5119, mmu-miR-92a-3p, mmu-miR-541-5p, mmu-miR-3064-5p, mmu-miR-1b-5p, mmu-miR-448-5p,
mmu-miR-194-5p, mmu-miR-1195, mmu-miR-337-3p, mmu-miR-1933-3p, mmu-miR-1933-5p, mmu-miR-297c-5p, mmu-miR-186-5p, mmu-miR-3074-2-3p, mmu-miR-138-5p, mmu-miR-3087-3p, mmu-miR-380-5p, mmu-miR-3084-3p, mmu-miR-106a-5p, mmu-miR-340-5p, mmu-miR-5134-5p, mmu-miR-145a-5p, mmu-miR-1905, mmu-miR-297b-5p, mmu-miR-384-5p, mmu-miR-133a-3p, mmu-miR-3071-5p, mmu-miR-1839-5p, mmu-miR-546, mmu-miR-5135, mmu-miR-24-3p,
mmu-miR-466n-5p, mmu-miR-7a-5p, mmu-miR-362-5p, mmu-miR-344f-3p, mmu-miR-5128, mmu-miR-5133, mmu-miR-221-3p, mmu-miR-615-5p, mmu-miR-205-5p, mmu-miR-34b-5p, mmu-miR-3470a, mmu-miR-432, mmu-let-7c-5p, mmu-miR-367-3p, mmu-miR-3059-5p, mmu-miR-219a-5p, mmu-miR-1198-5p, mmu-miR-181c-5p, mmu-miR-410-3p, mmu-miR-7b-5p, mmu-miR-669f-3p, mmu-miR-3108-5p, mmu-miR-350-3p, mmu-miR-1953, mmu-miR-291a-3p,
mmu-miR-26a-5p, mmu-miR-30c-5p, mmu-miR-343, mmu-miR-466c-3p, mmu-miR-466i-3p, mmu-miR-210-3p, mmu-miR-742-3p, mmu-miR-1198-3p, mmu-miR-1843b-5p, mmu-miR-92b-3p, mmu-miR-384-3p, mmu-miR-466h-5p, mmu-miR-329-3p, mmu-miR-362-3p, mmu-miR-155-5p, mmu-miR-711, mmu-miR-199a-5p, mmu-miR-301b-3p, mmu-miR-466n-3p, mmu-miR-136-5p, mmu-miR-323-3p, mmu-miR-9-5p, mmu-miR-687, mmu-miR-200b-3p, mmu-miR-200c-3p,
mmu-miR-344g-3p, mmu-miR-495-3p, mmu-miR-412-3p, mmu-miR-501-3p, mmu-miR-5114, mmu-miR-1936, mmu-miR-466l-3p, mmu-miR-101a-3p, mmu-miR-466a-5p, mmu-miR-466d-3p, mmu-miR-107-3p, mmu-miR-338-5p, mmu-miR-669c-3p, mmu-miR-208a-5p, mmu-miR-344b-3p, mmu-miR-466k, mmu-miR-302d-3p, mmu-miR-101c, mmu-miR-34a-5p, mmu-miR-141-3p, mmu-miR-292a-5p, mmu-miR-465a-5p, mmu-miR-3085-3p, mmu-miR-297a-5p, mmu-miR-3074-5p,
mmu-miR-302a-3p, mmu-miR-1895, mmu-miR-2861, mmu-miR-1251-5p, mmu-miR-582-3p, mmu-miR-466f-3p, mmu-miR-1941-3p, mmu-miR-3075-5p, mmu-miR-709, mmu-miR-3473d, mmu-miR-324-3p, mmu-miR-291a-5p, mmu-miR-3102-3p, mmu-miR-703, mmu-miR-3961, mmu-miR-686, mmu-miR-142a-5p, mmu-miR-3098-3p, mmu-miR-129-5p, mmu-miR-465c-5p, mmu-miR-511-3p, mmu-miR-741-3p, mmu-miR-465b-5p, mmu-miR-3089-5p, mmu-miR-683,
mmu-miR-25-3p, mmu-miR-1949, mmu-miR-344e-3p, mmu-miR-1187, mmu-miR-30e-5p, mmu-miR-204-5p, mmu-miR-10b-5p, mmu-miR-542-3p, mmu-miR-150-5p, mmu-miR-743b-3p, mmu-miR-466a-3p, mmu-miR-139-5p, mmu-miR-466l-5p, mmu-miR-31-5p, mmu-miR-674-5p, mmu-miR-298-5p, mmu-miR-694, mmu-miR-3104-3p, mmu-miR-712-5p, mmu-miR-693-3p, mmu-miR-377-3p, mmu-miR-466e-5p, mmu-miR-544-5p, mmu-miR-743a-3p, mmu-miR-1264-3p,
mmu-miR-363-3p, mmu-miR-692, mmu-miR-3097-5p, mmu-miR-5101, mmu-miR-129-1-3p, mmu-miR-883b-3p, mmu-miR-129-2-3p, mmu-miR-1954, mmu-miR-124-5p, mmu-miR-291b-5p, mmu-miR-30b-5p, mmu-miR-669n, mmu-miR-17-3p, mmu-miR-449a-5p, mmu-miR-5127, mmu-miR-1192, mmu-miR-5125, mmu-miR-295-3p, mmu-miR-466m-5p, mmu-miR-381-3p, mmu-miR-489-3p, mmu-miR-376a-3p, mmu-miR-212-5p, mmu-miR-32-5p, mmu-miR-467f,
mmu-miR-706, mmu-miR-23a-3p, mmu-miR-669b-5p, mmu-miR-1927, mmu-miR-691, mmu-miR-763, mmu-miR-3106-5p, mmu-miR-1194, mmu-miR-669m-5p, mmu-miR-466o-3p, mmu-miR-345-3p, mmu-miR-3082-5p, mmu-miR-3068-5p, mmu-miR-500-3p, mmu-miR-3110-5p, mmu-miR-290a-5p, mmu-miR-509-5p, mmu-miR-3470b, mmu-miR-344d-3p, mmu-miR-717, mmu-miR-491-5p, mmu-miR-3475-3p, mmu-miR-3067-5p, mmu-miR-19b-3p, mmu-miR-466p-3p,
mmu-miR-15a-5p, mmu-miR-190a-5p, mmu-miR-3103-3p, mmu-miR-149-5p, mmu-miR-3086-5p, mmu-miR-505-5p, mmu-miR-105, mmu-miR-466i-5p, mmu-miR-451a, mmu-miR-1894-5p, mmu-miR-568, mmu-miR-1896, mmu-miR-17-5p, mmu-miR-200a-3p, mmu-miR-3066-5p, mmu-miR-425-5p, mmu-miR-466p-5p, mmu-miR-504-5p, mmu-miR-669m-3p, mmu-miR-467g, mmu-miR-207, mmu-miR-758-3p, mmu-miR-499-5p, mmu-miR-142a-3p, mmu-miR-27b-3p,
mmu-miR-466d-5p, mmu-miR-181d-5p, mmu-miR-339-5p, mmu-miR-590-3p, mmu-miR-3473c, mmu-miR-342-3p, mmu-miR-23b-3p, mmu-miR-539-3p, mmu-miR-501-5p, mmu-miR-302b-3p, mmu-miR-450b-5p, mmu-miR-291b-3p, mmu-miR-328-3p, mmu-miR-881-3p, mmu-miR-877-5p, mmu-miR-1983, mmu-miR-875-5p, mmu-miR-335-3p, mmu-miR-411-5p, mmu-miR-3100-3p, mmu-miR-122-5p, mmu-miR-3074-1-3p, mmu-miR-1958, mmu-miR-466m-3p, mmu-miR-679-5p,
mmu-miR-378a-3p, mmu-miR-34b-3p
